GO0023051 regulation of signaling
Mus musculus, miEAA, miRWalk GO mature

microRNAs (3):
mmu-miR-19b-3p, mmu-miR-223-3p, mmu-miR-301b-3p
